Ovophis monticola: curated Gene Ontology annotations
Source: UniProt-GOA
Evidence codes: IDA direct assay; TAS traceable author statement

lipid catabolic process (biological process, GO:0016042)
- P0DJJ7 (Acidic phospholipase A2 Omo-E6): involved in, IDA PMID:22115990

phospholipid metabolic process (biological process, GO:0006644)
- P0DJJ7: involved in, IDA PMID:22115990

A2-type glycerophospholipase activity (molecular function, GO:0004623)
- P0DJJ7: enables, IDA PMID:22115990

extracellular region (cellular component, GO:0005576)
- P0DJJ7: located in, TAS PMID:22115990

host extracellular region (cellular component, GO:0043655)
- P0DJJ7: located in, TAS PMID:22115990
